# termination of RNA polymerase II transcription

Organism: Bos taurus
Source: Gene Ontology annotations
Aspect: biological process
Evidence codes: IBA biological aspect of ancestor; IEA electronic annotation

A transcription termination process that completes the production of a primary RNA polymerase II transcript.

Genes annotated directly (3):
- XRN2 (5'-3' exoribonuclease 2): involved in, IEA
- MAZ (MYC associated zinc finger protein): involved in, IEA
- PCF11 (PCF11 cleavage and polyadenylation factor subunit): involved in, IEA

Genes annotated directly: involved in, IBA (4):
- E1BAB2
- LOC112445820 (RNA polymerase II subunit A C-terminal domain phosphatase SSU72-like)
- POLR2A (RNA polymerase II subunit A)
- SSU72 (SSU72 homolog, RNA polymerase II CTD phosphatase)

Identifier: GO:0006369
Synonyms: RNA 3'-end formation by RNA polymerase II; RNA polymerase II transcription termination; transcription termination from Pol II promoter; transcription termination from RNA polymerase II promoter
Parent terms: is a DNA-templated transcription termination; part of transcription by RNA polymerase II
Child terms with annotated genes: termination of RNA polymerase II transcription, poly(A)-coupled (1)
